Organism: Homo sapiens
Source: SMPDB, Enrichment Map gene sets

Genes (8):
- AKR1B1 (aldo-keto reductase family 1 member B)
- CBR1 (carbonyl reductase 1)
- DHFR (dihydrofolate reductase)
- GCH1 (GTP cyclohydrolase 1)
- GCHFR (GTP cyclohydrolase I feedback regulator)
- PTS (6-pyruvoyltetrahydropterin synthase)
- QDPR (quinoid dihydropteridine reductase)
- SPR (sepiapterin reductase)

Pathway: Hyperphenylalaninemia Due to Guanosine Triphosphate Cyclohydrolase Deficiency
Identifier: SMP0000487
